Organism: Rattus norvegicus
Source: PANTHER Pathway, Enrichment Map gene sets
Note: members projected from human orthologs

Genes (25):
Adcy2 Cacna1c Cacna1g Chrna3 Chrna4 Chrna5 Chrna6 Chrnb2 Chrnb3 Chrnb4 Clic6 Drd2 Drd4 Epb41 Epb41l1 Epb41l2 Flna Gnai1 Gnb1 Kcnk3 Kcnk9 Ppp1ca Ppp1r1b Prkaca Slc18a2

Pathway: Nicotine pharmacodynamics pathway
Identifier: P06587
